Organism: Homo sapiens
Source: Enrichr library Rummagene signatures
Set type: gene sets mined from supplementary tables of open-access papers
Resource: https://rummagene.com/

Labelled up (11):
- EEF2 (eukaryotic translation elongation factor 2)
- MYH9 (myosin heavy chain 9)
- RPL13A (ribosomal protein L13a)
- RPL29 (ribosomal protein L29)
- RPS26 (ribosomal protein S26)
- RPS26P11 (ribosomal protein S26 pseudogene 11)
- RPS3A (ribosomal protein S3A)
- RPS6 (ribosomal protein S6)
- RPSA (ribosomal protein SA)
- RPSA2 (ribosomal protein SA 2)
- VCAN (versican)

Set: PMC8375304-Table 5.XLSX-Reactome up-regulated-Unnamed 39
Study: PMC8375304
